Organism: Caenorhabditis elegans
Source: Gene Ontology annotations
Aspect: biological process
Evidence codes: IBA biological aspect of ancestor; IEA electronic annotation; IMP mutant phenotype

Genes annotated directly (13):
- cdc-48.1 (Transitional endoplasmic reticulum ATPase homolog 1): involved in, IMP PMID:21673654
- mpk-1 (Mitogen-activated protein kinase mpk-1): involved in, IMP PMID:21673654
- hecd-1 (E3 ubiquitin-protein ligase;E3 ubiquitin-protein ligase hecd-1): involved in, IMP PMID:21673654; IEA
- daf-16 (Forkhead box protein O): involved in, IMP PMID:23770237
- ufd-2 (Ubiquitin conjugation factor E4 ufd-2): involved in, IMP PMID:21673654
- mbk-2 (Dual specificity tyrosine-phosphorylation-regulated kinase mbk-2): involved in, IMP (has input oma-1) PMID:16343905
- acs-19 (Acetyl-coenzyme A synthetase): involved in, IMP PMID:24703696
- kin-19 (Casein kinase I isoform alpha): involved in, IMP (has input oma-1) PMID:16343905
- cdk-1 (Cyclin-dependent kinase 1): involved in, IMP (has input oma-1) PMID:16343905
- zyg-11 (Early embryogenesis protein zyg-11): involved in, IMP (has input oma-1) PMID:16343905; IMP (has input cyb-1) PMID:27810909
- gsk-3 (Glycogen synthase kinase-3): involved in, IMP (has input oma-1) PMID:16343905; IBA
- let-23 (Receptor tyrosine-protein kinase let-23;receptor protein-tyrosine kinase): involved in, IMP PMID:21673654
- eor-1 (C2H2-type domain-containing protein;Zinc finger protein): involved in, IMP PMID:21673654

Genes annotated directly: involved in, IBA (12):
bed-2 C28A5.6 C44H4.6 cdc-7 F46H5.2 gskl-1 K09C6.2 K09C6.7 K09C6.8 kin-20 nipi-3 pry-1

Further genes annotated to more specific terms (2):
fzr-1, fzy-1

GO term: positive regulation of proteasomal ubiquitin-dependent protein catabolic process
Any process that activates or increases the frequency, rate or extent of the breakdown of a protein or peptide by hydrolysis of its peptide bonds, initiated by the covalent attachment of ubiquitin, and mediated by the proteasome.
Identifier: GO:0032436
Synonyms: up regulation of proteasomal ubiquitin-dependent protein catabolic process; up-regulation of proteasomal ubiquitin-dependent protein catabolic process; upregulation of proteasomal ubiquitin-dependent protein catabolic process
Parent terms: is a regulation of proteasomal ubiquitin-dependent protein catabolic process; is a positive regulation of proteasomal protein catabolic process; is a positive regulation of ubiquitin-dependent protein catabolic process
Regulates: positively regulates proteasome-mediated ubiquitin-dependent protein catabolic process
Child terms with annotated genes: positive regulation of anaphase-promoting complex-dependent catabolic process (2)
